# Peroxisomal Membrane Transport (GO:0015919)

Organism: Homo sapiens
Source: Enrichr library GO Biological Process 2026
Set type: genes annotated to a Gene Ontology biological process
Resource: http://www.geneontology.org/

Genes (15):
ABCD1, PEX1, PEX10, PEX12, PEX14, PEX16, PEX19, PEX2, PEX26, PEX3, PEX5, PEX6, PEX7, RAB8B, TRIM37
